# Rfx1 (regulatory factor X, 1 (influences HLA class II expression)) (part 1 of 4)

Organism: Mus musculus
Source: TFLink, small- and large-scale evidence

Targets (13856):
1110004F10Rik, 1500011B03Rik, 1600014C23Rik, 1700001J03Rik, 1700001K19Rik, 1700001O22Rik, 1700003F12Rik, 1700003H04Rik, 1700006A11Rik, 1700010I14Rik, 1700012A03Rik, 1700012B07Rik, 1700018B08Rik, 1700020L13Rik, 1700025B11Rik, 1700025C18Rik, 1700028K03Rik, 1700029H14Rik, 1700056E22Rik, 1700064H15Rik, 1700067P10Rik, 1700109H08Rik, 1700113H08Rik, 1810010H24Rik, 1810024B03Rik,
1810049J17Rik, 1810062G17Rik, 2010109A12Rik, 2010315B03Rik, 2200002D01Rik, 2200002J24Rik, 2210016L21Rik, 2310009B15Rik, 2310022A10Rik, 2310033P09Rik, 2310034G01Rik, 2310057M21Rik, 2310061I04Rik, 2410002F23Rik, 2510039O18Rik, 2610021A01Rik, 2610028H24Rik, 2610318N02Rik, 2700049A03Rik, 2810021J22Rik, 2810408A11Rik, 3110001I22Rik, 3110070M22Rik, 3110082J24Rik, 4833439L19Rik,
4921504E06Rik, 4930402K13Rik, 4930404H24Rik, 4930408O17Rik, 4930432M17Rik, 4930444P10Rik, 4930447A16Rik, 4930447C04Rik, 4930449I24Rik, 4930455H04Rik, 4930470P17Rik, 4930507D05Rik, 4930516K23Rik, 4930519G04Rik, 4930519P11Rik, 4930522L14Rik, 4930523C07Rik, 4930524J08Rik, 4930535I16Rik, 4930544D05Rik, 4930550C14Rik, 4930555F03Rik, 4930558K02Rik, 4930563M21Rik, 4930564D02Rik,
4930579F01Rik, 4930595D18Rik, 4931422A03Rik, 4931429L15Rik, 4933402D24Rik, 4933406P04Rik, 4933407L21Rik, 4933415A04Rik, 4933424G06Rik, 4933427D14Rik, 4933427I04Rik, 4933428G20Rik, 4933430I17Rik, 5530401A14Rik, 5730596B20Rik, 6030498E09Rik, 6330409D20Rik, 6430548M08Rik, 6430550D23Rik, 6820408C15Rik, 7530416G11Rik, 8030441M13Rik, 9030612E09Rik, 9130213A22Rik, 9130230L23Rik,
9430015G10Rik, 9430097D07Rik, 9530068E07Rik, A130057D12Rik, A230072I06Rik, A330017A19Rik, A430033K04Rik, A4galt, A530084C06Rik, A630001G21Rik, A630010A05Rik, A630073D07Rik, A630076J17Rik, A730049H05Rik, A730071L15Rik, A830005F24Rik, A930002H24Rik, A930003A15Rik, A930004D18Rik, A930009A15Rik, A930033H14Rik, AA474408, Aaas, Aacs, Aadat,
Aagab, Aak1, Aamdc, Aamp, Aar2, Aard, Aars1, Aars2, Aarsd1, Aasdh, Aasdhppt, Aatf, Aatk, Abat, Abca1, Abca12, Abca13, Abca14, Abca15, Abca17, Abca2, Abca3, Abca4, Abca7, Abca8a,
Abca8b, Abca9, Abcb10, Abcb1b, Abcb5, Abcb6, Abcb7, Abcb8, Abcb9, Abcc10, Abcc3, Abcc4, Abcc5, Abcc6, Abcc8, Abcc9, Abcd1, Abcd2, Abcd3, Abcd4, Abce1, Abcf1, Abcf2, Abcf3, Abcg1,
Abcg2, Abcg4, Abcg5, Abhd10, Abhd11, Abhd12, Abhd13, Abhd14a, Abhd14b, Abhd15, Abhd16a, Abhd16b, Abhd17a, Abhd17b, Abhd17c, Abhd18, Abhd2, Abhd3, Abhd4, Abhd5, Abhd6, Abhd8, Abi1, Abi2, Abi3,
Abitram, Abl1, Abl2, Ablim1, Ablim2, Ablim3, Abr, Abracl, Abraxas1, Abraxas2, Abt1, Abtb1, Abtb2, Abtb3, Acaa1a, Acaa2, Acaca, Acacb, Acad10, Acad11, Acad12, Acad8, Acad9, Acadl, Acadm,
Acads, Acadsb, Acadvl, Acan, Acap2, Acap3, Acat1, Acat2, Acbd3, Acbd4, Acbd5, Acbd6, Acbd7, Accs, Acd, Ace, Acer1, Acer2, Acer3, Ache, Acin1, Ackr3, Acly, Acmsd, Acnat1,
Aco1, Aco2, Acot1, Acot11, Acot12, Acot13, Acot2, Acot4, Acot5, Acot7, Acot8, Acot9, Acox1, Acox2, Acox3, Acoxl, Acp1, Acp2, Acp4, Acp5, Acp6, Acrbp, Acrv1, Acsbg1, Acsf2,
Acsf3, Acsl1, Acsl3, Acsl4, Acsl5, Acsl6, Acsm2, Acsm5, Acss1, Acss2, Actb, Actc1, Acte1, Actg1, Actl11, Actl6a, Actl6b, Actl7a, Actl7b, Actn1, Actn2, Actn3, Actn4, Actr10, Actr1a,
Actr1b, Actr2, Actr3, Actr3b, Actr5, Actr6, Actr8, Actrt1, Actrt3, Acvr1, Acvr1b, Acvr1c, Acvr2a, Acvr2b, Acy1, Acyp1, Ada, Adam10, Adam11, Adam12, Adam15, Adam17, Adam19, Adam22, Adam23,
Adam24, Adam3, Adam32, Adam33, Adam5, Adam6a, Adam6b, Adam7, Adam9, Adamts1, Adamts10, Adamts12, Adamts14, Adamts15, Adamts16, Adamts17, Adamts18, Adamts19, Adamts2, Adamts20, Adamts3, Adamts5, Adamts6, Adamts7, Adamts8,
Adamts9, Adamtsl2, Adamtsl3, Adamtsl4, Adamtsl5, Adap1, Adap2, Adar, Adarb1, Adarb2, Adat1, Adat2, Adat3, Adck1, Adck2, Adck5, Adcy3, Adcy5, Adcy7, Adcy8, Adcy9, Add1, Add3, Adgb, Adgra1,
Adgra2, Adgrb1, Adgrb2, Adgrb3, Adgre5, Adgrf2, Adgrf3, Adgrg1, Adgrg6, Adgrl1, Adgrl2, Adgrl3, Adgrv1, Adh1, Adh4, Adh5, Adh7, Adhfe1, Adi1, Adig, Adipoq, Adipor1, Adipor2, Adk, Adm,
Adnp, Adnp2, Ado, Adora1, Adora2a, Adora2b, Adpgk, Adprh, Adprhl1, Adprm, Adprs, Adra1a, Adra1b, Adra1d, Adra2b, Adrb1, Adrm1, Adsl, Adss1, Adss2, Adtrp, Aebp2, Aen, AF366264, Afap1,
Afdn, Aff1, Aff4, Afg1l, Afg2a, Afg3l1, Afg3l2, Afmid, Afp, Aftph, Aga, Agap1, Agap2, Agap3, Agbl2, Agbl3, Agbl4, Agbl5, Ager, Agfg1, Agfg2, Aggf1, Agk, Agl, Agmo,
Ago1, Ago2, Ago3, Ago4, Agpat1, Agpat2, Agpat3, Agpat4, Agpat5, Agps, Agrn, Agrp, Agt, Agtpbp1, Agtrap, Ahctf1, Ahcy, Ahcyl1, Ahcyl2, Ahdc1, Ahi1, Ahrr, Ahsa1, Ahsa2, AI606181,
AI854703, AI987944, Aicda, Aida, Aif1, Aif1l, Aifm1, Aifm2, Aifm3, Aig1, Aim2, Aimp2, Aip, Aipl1, Aire, Airim, Ajap1, Ajm1, Ajuba, Ak1, Ak2, Ak3, Ak4, Ak5, Ak6,
Ak7, Ak8, Ak9, Akain1, Akap1, Akap10, Akap11, Akap12, Akap13, Akap14, Akap17b, Akap3, Akap6, Akap7, Akap8, Akap8l, Akap9, Akip1, Akirin1, Akirin2, Akna, Aknad1, Akr1a1, Akr1b1, Akr1b10,
Akr1b8, Akr1c12, Akr1c13, Akr1c14, Akr1c19, Akr1cl, Akr1e1, Akr7a5, Akt1, Akt1s1, Akt2, Akt3, Aktip, Alad, Alas1, Alas2, Alcam, Aldh16a1, Aldh18a1, Aldh1b1, Aldh1l1, Aldh1l2, Aldh2, Aldh3a1, Aldh3a2,
Aldh3b1, Aldh3b3, Aldh4a1, Aldh5a1, Aldh6a1, Aldh7a1, Aldh8a1, Aldh9a1, Aldoa, Aldoart1, Aldoc, Alg1, Alg10, Alg11, Alg12, Alg13, Alg14, Alg2, Alg3, Alg5, Alg6, Alg8, Alg9, Alk, Alkal2,
Alkbh1, Alkbh2, Alkbh3, Alkbh4, Alkbh5, Alkbh6, Alkbh7, Alkbh8, Allc, Alms1, Alox12b, Alox12e, Alox5, Alox5ap, Aloxe3, Alpk1, Alpl, Als2, Als2cl, Alx1, Alx3, Alyref, Alyref2, Alyreffm1, Amacr,
Ambp, Ambra1, Amd1, Amdhd1, Amdhd2, Amer1, Amer2, Amer3, Amfr, Amhr2, Amigo1, Amigo2, Amigo3, Ammecr1, Ammecr1l, Amn1, Amot, Amotl1, Amotl2, Ampd2, Ampd3, Amph, Amy1, Amz1, Amz2,
Anapc1, Anapc10, Anapc11, Anapc13, Anapc15, Anapc16, Anapc2, Anapc4, Anapc5, Anapc7, Ang, Angel1, Angel2, Angpt1, Angpt2, Angptl1, Angptl2, Angptl8, Ank, Ank1, Ank2, Ank3, Ankar, Ankdd1b, Ankef1,
Ankhd1, Ankib1, Ankle1, Ankle2, Ankmy1, Ankmy2, Ankra2, Ankrd10, Ankrd12, Ankrd13a, Ankrd13b, Ankrd13c, Ankrd13d, Ankrd16, Ankrd17, Ankrd2, Ankrd22, Ankrd24, Ankrd26, Ankrd27, Ankrd28, Ankrd33b, Ankrd34a, Ankrd34b, Ankrd35,
Ankrd37, Ankrd39, Ankrd40, Ankrd42, Ankrd44, Ankrd45, Ankrd46, Ankrd48, Ankrd50, Ankrd53, Ankrd54, Ankrd55, Ankrd6, Ankrd60, Ankrd63, Ankrd69, Ankrd7, Ankrd9, Anks1, Anks1b, Anks3, Anks4b, Anks6, Ankub1, Ankzf1,
Anln, Ano1, Ano10, Ano2, Ano3, Ano4, Ano7, Ano8, Ano9, Anp32a, Anp32b, Anp32e, Antkmt, Antxr1, Antxr2, Anxa11, Anxa2, Anxa3, Anxa4, Anxa5, Anxa6, Anxa8, Aoc1, Aoc1l1, Aoc3,
Aox1, Aox4, Ap1ar, Ap1b1, Ap1g1, Ap1g2, Ap1m1, Ap1m2, Ap1s1, Ap1s2, Ap1s3, Ap2a1, Ap2a2, Ap2b1, Ap2m1, Ap2s1, Ap3b1, Ap3b2, Ap3d1, Ap3m1, Ap3m2, Ap3s1, Ap3s2, Ap4b1, Ap4e1,
Ap4m1, Ap5b1, Ap5m1, Ap5s1, Ap5z1, Apaf1, Apba1, Apba3, Apbb1, Apbb1ip, Apbb2, Apbb3, Apc, Apc2, Apcdd1, Apeh, Apela, Apex1, Apex2, Aph1a, Aph1b, Aph1c, Api5, Apip, Aplf,
Aplnr, Aplp2, Apmap, Apob, Apobec3, Apobec4, Apobr, Apod, Apoh, Apol6, Apol7a, Apon, Apoo, Apool, App, Appbp2, Appl1, Appl2, Aprt, Aptx, Aqp11, Aqp2, Aqp3, Aqp5, Aqp7,
Aqp8, Aqr, Araf, Arap1, Arap2, Arb2a, Arc, Arcn1, Arel1, Arf1, Arf2, Arf3, Arf4, Arf6, Arfgap1, Arfgap2, Arfgap3, Arfgef1, Arfgef2, Arfgef3, Arfip1, Arfip2, Arfrp1, Arg2, Arglu1,
Arhgap1, Arhgap11a, Arhgap12, Arhgap17, Arhgap18, Arhgap19, Arhgap20, Arhgap21, Arhgap22, Arhgap23, Arhgap24, Arhgap26, Arhgap27, Arhgap28, Arhgap29, Arhgap31, Arhgap32, Arhgap33, Arhgap35, Arhgap36, Arhgap39, Arhgap4, Arhgap42, Arhgap44, Arhgap8,
Arhgdia, Arhgdib, Arhgdig, Arhgef1, Arhgef10, Arhgef10l, Arhgef11, Arhgef12, Arhgef15, Arhgef16, Arhgef17, Arhgef18, Arhgef19, Arhgef2, Arhgef26, Arhgef28, Arhgef37, Arhgef38, Arhgef39, Arhgef4, Arhgef40, Arhgef6, Arhgef7, Arhgef9, Arid1a,
Arid1b, Arid2, Arid3a, Arid3b, Arid3c, Arid4a, Arid4b, Arid5a, Arih1, Arih2, Ark2c, Ark2n, Arl1, Arl13b, Arl14ep, Arl15, Arl16, Arl2, Arl2bp, Arl3, Arl4a, Arl4c, Arl4d, Arl5b, Arl6,
Arl6ip1, Arl6ip4, Arl6ip5, Arl6ip6, Arl8a, Arl8b, Armc1, Armc10, Armc12, Armc2, Armc3, Armc5, Armc6, Armc7, Armc8, Armc9, Armcx1, Armcx2, Armcx4, Armcx5, Armcx6, Armh1, Armh3, Armh4, Arnt,
Arnt2, Arpc1a, Arpc1b, Arpc2, Arpc3, Arpc5, Arpc5l, Arpin, Arpp19, Arpp21, Arrb1, Arrb2, Arrdc1, Arrdc2, Arrdc3, Arrdc4, Arrdc5, Arsa, Arsg, Arsk, Art5, Artn, Arv1, Arvcf, Arxes1,
Arxes2, Asah1, Asap1, Asap2, Asap3, Asb1, Asb11, Asb13, Asb14, Asb15, Asb18, Asb3, Asb4, Asb6, Asb7, Asb8, Ascc1, Ascc2, Ascc3, Ascl4, Asf1a, Asf1b, Asgr1, Asgr2, Ash1l,
Ash2l, Asic2, Asic4, Asic5, Asl, Asns, Asnsd1, Aspdh, Aspg, Asph, Asphd1, Asphd2, Aspm, Aspscr1, Asrgl1, Ass1, Aste1, Astl, Astn1, Asxl1, Asxl2, Asxl3, Asz1, Atad1, Atad2,
Atad2b, Atad3a, Atad5, Atat1, Atcay, Ate1, Atf1, Atf2, Atf3, Atf4, Atf5, Atf6, Atf6b, Atf7ip, Atg10, Atg101, Atg12, Atg13, Atg14, Atg16l1, Atg16l2, Atg2a, Atg2b, Atg3, Atg4a,
Atg4b, Atg4c, Atg4d, Atg5, Atg7, Atg9a, Atic, Atl1, Atl2, Atl3, Atm, Atmin, Atn1, Atosa, Atosb, Atox1, Atp10d, Atp11a, Atp11b, Atp11c, Atp12a, Atp13a1, Atp13a2, Atp13a3, Atp13a4,
Atp1a1, Atp1a2, Atp1a4, Atp1b1, Atp1b2, Atp1b3, Atp23, Atp2a1, Atp2a2, Atp2a3, Atp2b1, Atp2b2, Atp2b4, Atp2c1, Atp2c2, Atp4a, Atp4b, Atp5f1a, Atp5f1b, Atp5f1c, Atp5f1d, Atp5f1e, Atp5if1, Atp5mc1, Atp5mc2,
Atp5mc3, Atp5me, Atp5mf, Atp5mg, Atp5mj, Atp5mk, Atp5pb, Atp5pd, Atp5pf, Atp5po, Atp6ap1, Atp6ap2, Atp6v0a1, Atp6v0a2, Atp6v0a4, Atp6v0b, Atp6v0c, Atp6v0d1, Atp6v0d2, Atp6v0e, Atp6v0e2, Atp6v1a, Atp6v1b2, Atp6v1c1, Atp6v1c2,
Atp6v1d, Atp6v1e1, Atp6v1f, Atp6v1g1, Atp6v1g2, Atp6v1h, Atp7a, Atp7b, Atp8a1, Atp8a2, Atp8b1, Atp8b2, Atp8b3, Atp8b5, Atp9a, Atp9b, Atpaf1, Atpaf2, Atpsckmt, Atr, Atraid, Atrip, Atrn, Atrnl1, Atrx,
Atxn1, Atxn10, Atxn1l, Atxn2, Atxn2l, Atxn3, Atxn7, Atxn7l1, Atxn7l2, Atxn7l3, Atxn7l3b, AU015836, AU018091, AU040320, AU041133, Auh, Aunip, Aup1, Aurka, Aurkaip1, Aurkb, Auts2, Avil, Avl9, Avpi1,
AW146154, AW551984, AW554918, Axdnd1, Axin1, Axin2, Axl, AY358078, Azi2, Azin1, Azin2, B230104I21Rik, B230217C12Rik, B230307C23Rik, B2m, B3galnt2, B3galt1, B3galt4, B3galt5, B3galt6, B3gat2, B3gat3, B3gnt2, B3gnt5, B3gnt7,
B3gnt9, B430305J03Rik, B4galnt1, B4galnt3, B4galnt4, B4galt1, B4galt2, B4galt3, B4galt4, B4galt5, B4galt6, B4galt7, B4gat1, B630019K06Rik, B930094E09Rik, B9d1, B9d2, Baat, Babam1, Babam2, Bacc1, Bace1, Bace2, Bach1, Bach2,
Bad, Bag1, Bag2, Bag3, Bag4, Bag5, Bag6, Bahcc1, Bahd1, Baiap2, Baiap2l1, Baiap2l2, Baiap3, Bak1, Bambi, Banf1, Banp, Bap1, Bard1, Barhl2, Barx2, Basp1, Batf2, Batf3, Bax,
Baz1a, Baz1b, Baz2a, Baz2b, BB014433, BB019430, Bbc3, Bbip1, Bbof1, Bbox1, Bbs1, Bbs10, Bbs12, Bbs4, Bbs5, Bbs7, Bbs9, Bbx, BC024139, BC024978, BC025920, BC029722, BC030500, BC034090, BC035044,
BC048562, BC049762, BC051019, BC051142, BC106179, Bcam, Bcan, Bcap29, Bcap31, Bcar1, Bcar3, Bcas1, Bcas2, Bcas3, Bcat1, Bcat2, Bccip, Bcdin3d, Bckdha, Bckdhb, Bckdk, Bcl10, Bcl11a, Bcl11b, Bcl2,
Bcl2l1, Bcl2l11, Bcl2l12, Bcl2l13, Bcl2l14, Bcl2l15, Bcl2l2, Bcl3, Bcl6, Bcl6b, Bcl7a, Bcl7b, Bcl7c, Bcl9, Bcl9l, Bclaf1, Bclaf3, Bcor, Bcorl1, Bcr, Bcs1l, Bdh1, Bdh2, Bdnf, Bdp1,
Becn1, Begain, Bend3, Bend5, Bend6, Bend7, Best1, Best2, Bet1, Bet1l, Bex2, Bex3, Bex6, Bfar, Bfsp1, Bglap2, Bgn, Bhlha15, Bhlhb9, Bhlhe22, Bhlhe40, Bhlhe41, Bhmt, Bhmt2, Bicc1,
Bicd1, Bicd2, Bicdl1, Bicdl2, Bid, Bin2, Bin3, Birc2, Birc3, Birc5, Birc6, Bivm, Blcap, Blm, Blmh, Blnk, Bloc1s1, Bloc1s2, Bloc1s3, Bloc1s4, Bloc1s5, Bloc1s6, Bltp1, Bltp3a, Bltp3b,
Blvra, Blvrb, Blzf1, Bmal1, Bmal2, Bmerb1, Bmf, Bmi1, Bmp1, Bmp15, Bmp2, Bmp2k, Bmp3, Bmp6, Bmp7, Bmp8a, Bmp8b, Bmper, Bmpr1a, Bmpr1b, Bms1, Bmyc, Bnc1, Bnc2, Bnip1,
Bnip2, Bnip3, Bnip3l, Boc, Bod1, Bod1l, Bok, Bola1, Bola2, Bola3, Boll, Bop1, Bora, Borcs6, Borcs8, Bpgm, Bphl, Bpi, Bpifa1, Bpifa3, Bpnt1, Bpnt2, Bptf, Braf, Brap,
Brat1, Brca1, Brca2, Brcc3, Brd1, Brd10, Brd2, Brd3, Brd4, Brd7, Brd8, Brd9, Brdt, Brf2, Bri3, Bri3bp, Brinp1, Brinp2, Brip1, Brix1, Brme1, Brms1, Brms1l, Brox, Brpf1,
Brpf3, Brsk1, Brsk2, Brwd1, Brwd3, Bscl2, Bsdc1, Bsg, Bst1, Bst2, Btaf1, Btbd1, Btbd10, Btbd16, Btbd17, Btbd19, Btbd2, Btbd3, Btbd7, Btbd8, Btbd9, Btd, Btf3, Btf3l4, Btg1,
Btg2, Btg3, Btnl10, Btnl4, Btrc, Bub1, Bub1b, Bub3, Bud13, Bud23, Bud31, Bysl, Bzw1, Bzw2, C1d, C1galt1, C1galt1c1, C1qbp, C1qc, C1ql2, C1ql4, C1qtnf1, C1qtnf12, C1qtnf6, C1ra,
C1rb, C2, C2cd2, C2cd2l, C2cd3, C2cd4a, C2cd4b, C2cd4c, C2cd5, C3ar1, C4bp, C730034F03Rik, C8g, C9, Ca10, Ca11, Ca12, Ca13, Ca2, Ca3, Ca4, Ca5b, Ca7, Ca8, Ca9,
Caap1, Cab39, Cab39l, Cabcoco1, Cabin1, Cables1, Cables2, Cabp1, Cabp4, Cabp7, Cacfd1, Cachd1, Cacna1a, Cacna1b, Cacna1c, Cacna1d, Cacna1e, Cacna1g, Cacna1h, Cacna1s, Cacna2d1, Cacna2d2, Cacna2d3, Cacna2d4, Cacnb1,
Cacnb2, Cacnb3, Cacnb4, Cacng2, Cacng3, Cacng6, Cacng7, Cacng8, Cactin, Cacul1, Cacybp, Cad, Cadm1, Cadm2, Cadm3, Cadm4, Cadps, Cadps2, Cage1, Calb1, Calca, Calcoco1, Calcrl, Calhm2, Calhm5,
Calm1, Calm2, Calm3, Calml4, Caln1, Calr, Calr3, Calu, Caly, Camk1, Camk1d, Camk1g, Camk2a, Camk2b, Camk2d, Camk2g, Camk2n1, Camk2n2, Camk4, Camkk1, Camkk2, Camkmt, Camkv, Caml, Camsap1,
Camsap2, Camta1, Camta2, Cand1, Cand2, Cant1, Canx, Cap1, Cap2, Capn10, Capn15, Capn2, Capn3, Capn5, Capn6, Capn7, Capn8, Capns1, Caprin1, Caprin2, Caps2, Capsl, Capstert, Capza1, Capza2,
Capzb, Card10, Card19, Card9, Carf, Carhsp1, Carinh, Carm1, Carmil1, Carmil3, Carnmt1, Cars1, Cars2, Cartpt, Casc3, Casd1, Cask, Caskin2, Casp2, Casp3, Casp4, Casp6, Casp8, Casp8ap2, Casp9,
Casq1, Casr, Cast, Castor1, Castor2, Casz1, Cat, Catip, Catsper2, Catsperd, Catspere2, Catsperg1, Catsperg2, Cav1, Cav2, Cavin1, Cbarp, Cbfa2t2, Cbfa2t3, Cbfb, Cbl, Cblb, Cblc, Cbll1, Cbln1,
Cbln2, Cbln3, Cbr1, Cbr3, Cbr4, Cbs, Cbx1, Cbx2, Cbx4, Cbx5, Cbx6, Cbx7, Cbx8, Cby1, Cby2, Cc2d1a, Cc2d1b, Cc2d2a, Ccar1, Ccar2, Ccbe1, Ccdc102a, Ccdc106, Ccdc107, Ccdc110,
Ccdc112, Ccdc116, Ccdc117, Ccdc12, Ccdc121, Ccdc122, Ccdc124, Ccdc126, Ccdc127, Ccdc13, Ccdc134, Ccdc137, Ccdc138, Ccdc14, Ccdc146, Ccdc148, Ccdc149, Ccdc15, Ccdc150, Ccdc157, Ccdc158, Ccdc159, Ccdc160, Ccdc162, Ccdc163,
Ccdc166, Ccdc17, Ccdc170, Ccdc171, Ccdc174, Ccdc175, Ccdc177, Ccdc178, Ccdc18, Ccdc180, Ccdc181, Ccdc184, Ccdc186, Ccdc190, Ccdc191, Ccdc192, Ccdc198, Ccdc22, Ccdc24, Ccdc25, Ccdc27, Ccdc28a, Ccdc28b, Ccdc30, Ccdc32,
Ccdc33, Ccdc34, Ccdc38, Ccdc39, Ccdc40, Ccdc42, Ccdc43, Ccdc47, Ccdc50, Ccdc51, Ccdc54, Ccdc57, Ccdc59, Ccdc6, Ccdc60, Ccdc61, Ccdc62, Ccdc63, Ccdc66, Ccdc68, Ccdc71, Ccdc71l, Ccdc73, Ccdc74a, Ccdc77,
Ccdc78, Ccdc8, Ccdc80, Ccdc81, Ccdc83, Ccdc85a, Ccdc85b, Ccdc85c, Ccdc86, Ccdc87, Ccdc88a, Ccdc88c, Ccdc9, Ccdc90b, Ccdc91, Ccdc92, Ccdc92b, Ccdc93, Ccdc97, Ccdc9b, Ccer1, Cchcr1, Ccin, Cck, Cckar,
Cckbr, Ccl1, Ccl25, Ccl26, Ccl27a, Ccl28, Ccl4, Ccl8, Ccm2, Ccn1, Ccn2, Ccn3, Ccn5, Ccna1, Ccna2, Ccnb1, Ccnb2, Ccnc, Ccnd2, Ccnd3, Ccndbp1, Ccne1, Ccne2, Ccnf, Ccng1,
Ccng2, Ccnh, Ccni, Ccnj, Ccnjl, Ccnk, Ccnl1, Ccnl2, Ccno, Ccnq, Ccnt1, Ccnt2, Ccny, Ccnyl1, Ccp110, Ccpg1, Ccr8, Ccrl2, Ccs, Ccsap, Ccser1, Ccser2, Cct2, Cct3, Cct4,
Cct5, Cct6b, Cct7, Cct8, Ccz1, Cd109, Cd151, Cd164, Cd164l2, Cd1d1, Cd2, Cd200, Cd209c, Cd22, Cd244a, Cd248, Cd24a, Cd27, Cd274, Cd276, Cd28, Cd2bp2, Cd320, Cd34, Cd36,
Cd37, Cd3g, Cd4, Cd47, Cd5, Cd55, Cd55b, Cd59a, Cd59b, Cd63, Cd68, Cd7, Cd70, Cd72, Cd74, Cd81, Cd82, Cd8a, Cd8b1, Cd99l2, Cda, Cdadc1, Cdan1, Cdc123, Cdc14a,
Cdc14b, Cdc16, Cdc20, Cdc20b, Cdc23, Cdc25a, Cdc25b, Cdc25c, Cdc26, Cdc27, Cdc34, Cdc37, Cdc37l1, Cdc40, Cdc42, Cdc42bpa, Cdc42bpb, Cdc42bpg, Cdc42ep1, Cdc42ep2, Cdc42ep3, Cdc42ep4, Cdc42se1, Cdc42se2, Cdc45,
Cdc50a, Cdc5l, Cdc6, Cdc7, Cdc73, Cdca2, Cdca3, Cdca4, Cdca5, Cdca7, Cdca7l, Cdca8, Cdh1, Cdh10, Cdh12, Cdh15, Cdh18, Cdh2, Cdh22, Cdh23, Cdh24, Cdh26, Cdh3, Cdh4, Cdh6,
Cdh7, Cdh8, Cdhr1, Cdhr18, Cdhr2, Cdhr3, Cdhr4, Cdhr5, Cdin1, Cdip1, Cdipt, Cdiptos, Cdk1, Cdk10, Cdk11b, Cdk12, Cdk13, Cdk14, Cdk15, Cdk19, Cdk2, Cdk20, Cdk2ap1, Cdk2ap2, Cdk4,
Cdk5, Cdk5r1, Cdk5r2, Cdk5rap1, Cdk5rap2, Cdk5rap3, Cdk6, Cdk7, Cdk8, Cdk9, Cdkal1, Cdkl1, Cdkl2, Cdkl3, Cdkl5, Cdkn1a, Cdkn1b, Cdkn2a, Cdkn2aip, Cdkn2b, Cdkn2c, Cdkn2d, Cdkn3, Cdnf, Cdo1,
Cdon, Cdpf1, Cdr2, Cdr2l, Cds1, Cds2, Cdt1, Cdv3, Cdyl, Cdyl2, Ceacam20, Cebpa, Cebpb, Cebpg, Cebpz, Cebpzos, Cecr2, Cel, Cela2a, Cela3b, Celf1, Celf2, Celf3, Celf4, Celf5,
Celf6, Celsr1, Celsr2, Celsr3, Cemip, Cemip2, Cenatac, Cend1, Cenpa, Cenpb, Cenpc1, Cenpe, Cenpf, Cenph, Cenpi, Cenpk, Cenpl, Cenpm, Cenpn, Cenpo, Cenpp, Cenpq, Cenps, Cenpt, Cenpu,
Cenpv, Cenpw, Cenpx, Cep104, Cep112, Cep120, Cep126, Cep128, Cep131, Cep135, Cep152, Cep162, Cep164, Cep170, Cep170b, Cep19, Cep192, Cep20, Cep250, Cep290, Cep295, Cep295nl, Cep350, Cep41, Cep43,
Cep44, Cep55, Cep57, Cep57l1, Cep63, Cep68, Cep70, Cep72, Cep76, Cep78, Cep83, Cep85, Cep85l, Cep89, Cep95, Cep97, Cept1, Cercam, Cerk, Cerkl, Cers1, Cers2, Cers5, Cers6, Cert1,
Ces1g, Ces3b, Ces4a, Cetn2, Cetn3, Cetn4, Cfap100, Cfap119, Cfap126, Cfap144, Cfap157, Cfap161, Cfap184, Cfap20, Cfap206, Cfap20dc, Cfap210, Cfap221, Cfap251, Cfap263, Cfap298, Cfap299, Cfap300, Cfap36, Cfap410,
Cfap44, Cfap45, Cfap46, Cfap47, Cfap52, Cfap53, Cfap54, Cfap57, Cfap58, Cfap61, Cfap65, Cfap69, Cfap70, Cfap73, Cfap74, Cfap77, Cfap91, Cfap97, Cfap97d1, Cfap97d2, Cfdp1, Cfh, Cfl1, Cfl2, Cflar,
Cftr, Cgas, Cggbp1, Cgn, Cgnl1, Cgref1, Cgrrf1, Chac1, Chac2, Chadl, Chaf1a, Chaf1b, Champ1, Chchd1, Chchd2, Chchd2l2, Chchd3, Chchd4, Chchd5, Chchd6, Chchd7, Chd1, Chd1l, Chd2, Chd3,
Chd4, Chd5, Chd6, Chd7, Chd8, Chd9, Chdh, Chek1, Chek2, Cherp, Chfr, Chga, Chi3l1, Chic1, Chic2, Chid1, Chit1, Chka, Chkb, Chl1, Chm, Chmp1a, Chmp1b2, Chmp2a, Chmp2b,
Chmp3, Chmp4b, Chmp5, Chmp6, Chmp7, Chn1, Chn2, Chordc1, Chp1, Chpf, Chpf2, Chpt1, Chrac1, Chrd, Chrdl1, Chrdl2, Chrm1, Chrm3, Chrm5, Chrna1, Chrna10, Chrna3, Chrna4, Chrna7, Chrna9,
Chrnb2, Chrnb4, Chrne, Chrng, Chst10, Chst11, Chst12, Chst14, Chst15, Chst2, Chst3, Chst4, Chst8, Chsy1, Chsy3, Chtf18, Chtf8, Chtop, Chuk, Churc1, Ciao1, Ciao2a, Ciao2b, Ciao3, Ciapin1,
Ciart, Cib1, Cib2, Cib3, Cib4, Cibar1, Cibar2, Cic, Cidea, Cideb, Cilk1, Cilp2, Cimap1b, Cimap1c, Cimap2, Cimap3, Cimip2a, Cimip2b, Cimip2c, Cimip4, Cimip5, Cinp, Cip2a, Cipc, Cirbp,
Ciroz, Cirsr, Cisd1, Cisd2, Cisd3, Cish, Cit, Cited1, Cited2, Cited4, Ciz1, CK137956, Ckap2, Ckap2l, Ckap4, Ckap5, Ckb, Cklf, Ckm, Ckmt1, Cks1b, Cks2, Clasp1, Clasp2, Clasrp,
Clba1, Clca1, Clca3a2, Clcc1, Clcn1, Clcn2, Clcn3, Clcn4, Clcn5, Clcn6, Clcn7, Cldn1, Cldn10, Cldn11, Cldn12, Cldn15, Cldn18, Cldn20, Cldn23, Cldn3, Cldn34c1, Cldn7, Cldn9, Cldnd1, Clec10a,
Clec16a, Clec2g, Clec2i, Clec2m, Clec3b, Clec4g, Clec5a, Clhc1, Clic1, Clic3, Clic4, Clic5, Clint1, Clip1, Clip2, Clip3, Clk1, Clk2, Clk3, Clk4, Clmn, Cln3, Cln5, Cln6, Cln8,
Clns1a, Clock, Clp1, Clpb, Clpp, Clptm1, Clptm1l, Clpx, Clrn3, Clspn, Clstn3, Clta, Cltb, Cltc, Clu, Cluh, Clvs1, Clvs2, Clxn, Clybl, Cmas, Cmc1, Cmc2, Cmc4, Cmip,
Cmklr2, Cmpk1, Cmpk2, Cmss1, Cmtm4, Cmtm6, Cmtm8, Cmtr1, Cmtr2, Cmya5, CN725425, Cnbd2, Cnbp, Cndp2, Cnep1r1, Cnfn, Cnga4, Cngb1, Cnih1, Cnih3, Cnih4, Cnksr1, Cnksr3, Cnn3, Cnnm1,
Cnnm2, Cnnm3, Cnnm4, Cnot1, Cnot10, Cnot11, Cnot12, Cnot2, Cnot3, Cnot4, Cnot6, Cnot6l, Cnot7, Cnot8, Cnot9, Cnp, Cnppd1, Cnpy1, Cnpy2, Cnpy3, Cnpy4, Cnr1, Cnrip1, Cnst, Cntd1,
Cntfr, Cntln, Cntn1, Cntn2, Cntn3, Cntn5, Cntn6, Cntnap2, Cntnap3, Cntnap4, Cntnap5a, Cntnap5b, Cntrl, Cntrob, Coa3, Coa4, Coa5, Coa6, Coa7, Coa8, Coasy, Cobll1, Coch, Cog2, Cog3,
Cog4, Cog5, Cog6, Cog7, Cog8, Coil, Col11a1, Col11a2, Col12a1, Col13a1, Col14a1, Col15a1, Col16a1, Col18a1, Col19a1, Col1a1, Col20a1, Col22a1, Col23a1, Col25a1, Col26a1, Col27a1, Col28a1, Col2a1, Col4a1,
Col4a2, Col4a3, Col4a4, Col5a1, Col5a3, Col6a3, Col7a1, Col8a1, Col8a2, Col9a1, Col9a2, Col9a3, Colgalt1, Commd1, Commd10, Commd1b, Commd2, Commd3, Commd4, Commd5, Commd6, Commd7, Commd8, Commd9, Comtd1,
Cop1, Copa, Copb1, Copb2, Cope, Copg1, Copg2, Coprs, Cops2, Cops3, Cops4, Cops5, Cops6, Cops7a, Cops7b, Cops8, Cops9, Copz1, Coq10b, Coq2, Coq3, Coq4, Coq5, Coq6, Coq7,
Coq8a, Coq8b, Coq9, Coro1a, Coro1b, Coro1c, Coro2a, Coro2b, Coro6, Coro7, Cotl1, Cox10, Cox11, Cox14, Cox15, Cox16, Cox17, Cox18, Cox19, Cox20, Cox4i1, Cox5a, Cox5b, Cox5b-ps, Cox6a1,
Cox6b1, Cox6b2, Cox6c, Cox7a1, Cox7a2, Cox7a2l, Cox7b, Cox7c, Cox8a, Coxfa4, Coxfa4l3, Cpa2, Cpap, Cpd, Cpe, Cpeb1, Cpeb2, Cpeb3, Cped1, Cplane1, Cplane2, Cplx1, Cplx2, Cplx3, Cpm,
Cpn1, Cpn2, Cpne1, Cpne2, Cpne3, Cpne4, Cpne5, Cpne6, Cpne8, Cpox, Cpped1, Cpq, Cpsf1, Cpsf2, Cpsf3, Cpsf4, Cpsf4l, Cpsf6, Cpsf7, Cpt1a, Cpt1b, Cpt1c, Cpt2, Cptp, Cpxm1,
Cr2, Crabp1, Cracd, Cracdl, Cracr2b, Cradd, Cramp1, Crat, Crb1, Crb2, Crb3, Crbn, Crcp, Creb1, Creb3, Creb3l1, Creb3l2, Creb3l3, Creb5, Crebl2, Crebrf, Crebzf, Creg1, Creld1, Creld2,
Crem, Crhbp, Crhr1, Crim1, Crip1, Crip2, Crip3, Cript, Cripto, Crispld2, Crk, Crkl, Crlf1, Crlf2, Crlf3, Crls1, Crmp1, Crnkl1, Crocc, Crocc2, Crot, Crp, Crppa, Crtac1, Crtam,
Crtap, Crtc1, Crtc2, Crxos, Cry1, Cry2, Cryaa, Cryab, Crybb2, Crybb3, Crybg1, Crybg2, Cryl1, Cryz, Cryzl1, Cryzl2, Cs, Csad, Csdc2, Csde1, Cse1l, Csf1, Csgalnact1, Csgalnact2, Csk,
Csmd2, Csmd3, Csn1s1, Csn3, Csnk1a1, Csnk1d, Csnk1e, Csnk1g1, Csnk1g2, Csnk1g3, Csnk2a1, Csnk2a2, Csnk2b, Cspg4b, Cspg5, Cspp1, Csrnp2, Csrnp3, Csrp1, Csrp2, Csrp3, Cst6, Cstad, Cstb, Cstdc1,
Cstf1, Cstf2, Cstf2t, Cstf3, Ctag2l1, Ctbp1, Ctbp2, Ctbs, Ctc1, Ctcf, Ctdnep1, Ctdp1, Ctdsp1, Ctdsp2, Ctdspl, Ctdspl2, Cth, Ctif, Ctnna1, Ctnna2, Ctnna3, Ctnnal1, Ctnnb1, Ctnnbip1, Ctnnbl1,
Ctnnd1, Ctnnd2, Ctns, Ctps1, Ctps2, Ctr9, Ctrb1, Ctsa, Ctsd, Ctsf, Ctsh, Ctsl, Ctso, Ctsw, Cttn, Cttnbp2, Cttnbp2nl, Ctu1, Ctu2, Ctxn1, Ctxn2, Ctxnd1, Cubn, Cuedc1, Cuedc2,
Cul1, Cul2, Cul3, Cul4a, Cul4b, Cul5, Cul9, Cuta, Cutc, Cux1, Cux2, Cwc15, Cwc22, Cwc25, Cwc27, Cwf19l1, Cwf19l2, Cx3cl1, Cx3cr1, Cxadr, Cxcl12, Cxcl14, Cxcl16, Cxcr4, Cxcr5,
Cxxc1, Cxxc4, Cxxc5, Cyb561, Cyb561a3, Cyb561d1, Cyb561d2, Cyb5a, Cyb5b, Cyb5d1, Cyb5d2, Cyb5r1, Cyb5r2, Cyb5r4, Cyb5rl, Cybb, Cybc1, Cyc1, Cycs, Cyfip1, Cyfip2, Cyhr1, Cylc2, Cyld, Cyp17a1,
Cyp1a1, Cyp1b1, Cyp20a1, Cyp27a1, Cyp2a5, Cyp2b10, Cyp2d40, Cyp2j12, Cyp2s1, Cyp2u1, Cyp39a1, Cyp46a1, Cyp4a31, Cyp4b1, Cyp4f13, Cyp4f16, Cyp4v3, Cyp4x1, Cyp51, Cyp7b1, Cyren, Cyria, Cyrib, Cys1, Cysltr2,
Cysrt1, Cystm1, Cyth1, Cyth2, Cyth3, Cytip, Cytl1, Cyyr1, Czib, D030025P21Rik, D130043K22Rik, D130052B06Rik, D16Ertd472e, D2hgdh, D3Ertd751e, D430019H16Rik, D430041D05Rik, D5Ertd579e, D630036H23Rik, D630039A03Rik, D630045J12Rik, D7Ertd443e, D8Ertd738e, D930020B18Rik, D930048N14Rik,
Daam1, Daam2, Dab1, Dab2, Dab2ip, Dach1, Dach2, Dact2, Dact3, Dad1, Dag1, Dagla, Daglb, Dalrd3, Dand5, Dao, Dap, Dap3, Dapk1, Dapk2, Dapk3, Dapl1, Dapp1, Dars1, Dars2,
Daw1, Daxx, Dazap1, Dazap2, Dazl, Dbf4, Dbh, Dbil5, Dbn1, Dbndd2, Dbnl, Dbp, Dbr1, Dbt, Dcaf1, Dcaf10, Dcaf11, Dcaf12, Dcaf12l2, Dcaf13, Dcaf15, Dcaf17, Dcaf4, Dcaf5, Dcaf6,
Dcaf7, Dcaf8, Dcakd, Dcbld2, Dcc, Dcdc2a, Dcdc2b, Dchs1, Dchs2, Dck, Dclk1, Dclk2, Dclk3, Dclre1a, Dclre1b, Dclre1c, Dcp1a, Dcp1b, Dcp2, Dcph1, Dcps, Dcst1, Dct, Dctd, Dctn1,
Dctn2, Dctn3, Dctn4, Dctn5, Dctn6, Dctpp1, Dcun1d1, Dcun1d2, Dcun1d3, Dcun1d4, Dcun1d5, Dcx, Dcxr, Dda1, Ddah1, Ddah2, Ddb1, Ddb2, Ddc, Ddhd1, Ddhd2, Ddi2, Ddias, Ddit3, Ddit4,
Ddit4l, Ddn, Ddo, Ddost, Ddr1, Ddrgk1, Ddt, Ddx1, Ddx10, Ddx17, Ddx18, Ddx19a, Ddx19b, Ddx20, Ddx21, Ddx23, Ddx24, Ddx25, Ddx27, Ddx28, Ddx31, Ddx39a, Ddx39b, Ddx3x, Ddx41,
Ddx42, Ddx43, Ddx46, Ddx47, Ddx49, Ddx50, Ddx51, Ddx52, Ddx54, Ddx55, Ddx56, Ddx59, Ddx6, Ddx60, Deaf1, Decr1, Decr2, Dedd, Dedd2, Def8, Defb13, Defb21, Defb23, Defb25, Defb52,
Degs1, Degs2, Dek, Dele1, Dennd10, Dennd11, Dennd1b, Dennd1c, Dennd2a, Dennd2b, Dennd2d, Dennd3, Dennd4a, Dennd4b, Dennd4c, Dennd5a, Dennd6b, Denr, Depdc1a, Depdc1b, Depdc5, Depdc7, Deptor, Dera, Derl1,
Derl3, Derpc, Des, Desi1, Desi2, Det1, Deup1, Dexi, Dffa, Dffb, Dgat1, Dgat2, Dgcr2, Dgcr6, Dgcr8, Dgka, Dgkd, Dgke, Dgkg, Dgkh, Dgki, Dgkk, Dgkq, Dgkz, Dglucy,
Dguok, Dhcr24, Dhcr7, Dhdds, Dhdh, Dhfr, Dhodh, Dhps, Dhrs1, Dhrs11, Dhrs13, Dhrs7, Dhrs7b, Dhx15, Dhx16, Dhx29, Dhx30, Dhx32, Dhx33, Dhx34, Dhx35, Dhx36, Dhx37, Dhx38, Dhx40,
Dhx57, Dhx8, Dhx9, Diablo, Diaph1, Diaph2, Diaph3, Dicer1, Dido1, Dimt1, Dio1, Dip2a, Dip2b, Dip2c, Dipk1a, Dipk1b, Dipk1c, Dipk2a, Diras1, Diras2, Dis3, Dis3l, Dis3l2, Disc1, Disp1,
Disp2, Disp3, Dixdc1, Dkc1, Dlat, Dlc1, Dld, Dlec1, Dleu7, Dlg1, Dlg2, Dlg3, Dlg4, Dlg5, Dlgap1, Dlgap2, Dlgap3, Dlgap4, Dlgap5, Dlk2, Dll1, Dll3, Dlx1, Dlx2, Dlx5,
Dmac1, Dmac2, Dmac2l, Dmap1, Dmbx1, Dmd, Dmgdh, Dmkn, Dmpk, Dmrt2, Dmrta1, Dmrta2, Dmrtb1, Dmtf1, Dmtn, Dmwd, Dmxl1, Dmxl2, Dna2, Dnaaf1, Dnaaf10, Dnaaf11, Dnaaf19, Dnaaf2, Dnaaf3,
Dnaaf4, Dnaaf5, Dnaaf6, Dnah1, Dnah10, Dnah11, Dnah14, Dnah17, Dnah2, Dnah3, Dnah5, Dnah6, Dnah7a, Dnah7b, Dnah7c, Dnah8, Dnah9, Dnai1, Dnai2, Dnai3, Dnai4, Dnai7, Dnaja1, Dnaja2, Dnaja3,
Dnaja4, Dnajb1, Dnajb11, Dnajb12, Dnajb13, Dnajb14, Dnajb2, Dnajb3, Dnajb4, Dnajb5, Dnajb6, Dnajb9, Dnajc1, Dnajc10, Dnajc11, Dnajc12, Dnajc13, Dnajc14, Dnajc15, Dnajc16, Dnajc17, Dnajc18, Dnajc19, Dnajc2, Dnajc21,
Dnajc22, Dnajc24, Dnajc25, Dnajc27, Dnajc28, Dnajc3, Dnajc30, Dnajc5, Dnajc5b, Dnajc5g, Dnajc6, Dnajc7, Dnajc8, Dnajc9, Dnal1, Dnal4, Dnali1, Dnase1, Dnase1l1, Dnase2a, Dnase2b, Dner, Dnhd1, Dnlz, Dnm1,
Dnm1l, Dnm2, Dnm3, Dnmbp, Dnmt1, Dnmt3a, Dnmt3b, Dnpep, Dnph1, Dnttip1, Dnttip2, Doc2a, Doc2b, Doc2g, Dock1, Dock10, Dock11, Dock2, Dock3, Dock4, Dock5, Dock6, Dock7, Dock8, Dock9,
Dohh, Dok5, Dok7, Dolk, Dolpp1, Donson, Dop1a, Dop1b, Dot1l, Dpagt1, Dpcd, Dpf1, Dpf2, Dpf3, Dph1, Dph2, Dph3, Dph5, Dph6, Dph7, Dpm1, Dpm2, Dpm3, Dpp10, Dpp3,
Dpp4, Dpp6, Dpp7, Dpp8, Dpp9, Dppa5a, Dpy19l1, Dpy19l2, Dpy19l3, Dpy19l4, Dpy30, Dpysl2, Dpysl3, Dpysl4, Dpysl5, Dr1, Dram1, Dram2, Drap1, Drc1, Drc10, Drc11, Drc11l, Drc12, Drc2,
Drc3, Drc4, Drc5, Drc7, Drc8, Drd1, Drd2, Drd4, Drd5, Drg1, Drg2, Drosha, Dsc2, Dsc3, Dscam, Dscaml1, Dscc1, Dse, Dsel, Dsg2, Dsg3, Dsn1, Dst, Dstn, Dstyk,
Dtd1, Dtd2, Dtl, Dtnb, Dtnbp1, Dtwd1, Dtwd2, Dtx1, Dtx2, Dtx3, Dtx3l, Dtx4, Dtymk, Duox2, Duoxa1, Duoxa2, Dus1l, Dus2, Dus4l, Dusp1, Dusp10, Dusp11, Dusp12, Dusp13, Dusp14,
Dusp15, Dusp16, Dusp18, Dusp19, Dusp2, Dusp22, Dusp23, Dusp28, Dusp3, Dusp4, Dusp5, Dusp6, Dusp7, Dusp8, Dut, Dux, Dvl1, Dvl2, Dvl3, Dxo, Dydc1, Dym, Dync1h1, Dync1i1, Dync1i2,
Dync1li1, Dync1li2, Dync2h1, Dync2i1, Dync2li1, Dynll1, Dynll2, Dynlrb1, Dynlrb2, Dynlt1, Dynlt2b, Dynlt4, Dyrk1a, Dyrk1b, Dyrk2, Dyrk3, Dysf, Dzank1, Dzip1, Dzip1l, Dzip3, E030018B13Rik, E030025P04Rik, E030030I06Rik, E130114P18Rik
